# Staphylococcus aureus infection

Organism: Rattus norvegicus
Source: miEAA, KEGG mature

microRNAs (1):
- rno-miR-221-5p
